microRNA set: RNPS1
Species: Homo sapiens
Database: miEAA, miRTarBase mature

microRNAs (64):
- hsa-miR-106b-5p
- hsa-miR-1262
- hsa-miR-1278
- hsa-miR-1283
- hsa-miR-1293
- hsa-miR-1296-5p
- hsa-miR-1324
- hsa-miR-149-5p
- hsa-miR-15a-5p
- hsa-miR-15b-5p
- hsa-miR-16-5p
- hsa-miR-187-5p
- hsa-miR-195-5p
- hsa-miR-218-5p
- hsa-miR-221-3p
- hsa-miR-222-3p
- hsa-miR-30b-3p
- hsa-miR-30c-5p
- hsa-miR-3160-3p
- hsa-miR-3163
- hsa-miR-342-5p
- hsa-miR-363-5p
- hsa-miR-3662
- hsa-miR-371b-5p
- hsa-miR-373-5p
- hsa-miR-378a-3p
- hsa-miR-424-5p
- hsa-miR-4311
- hsa-miR-4483
- hsa-miR-4487
- hsa-miR-4649-5p
- hsa-miR-4701-3p
- hsa-miR-497-5p
- hsa-miR-520d-5p
- hsa-miR-524-5p
- hsa-miR-539-5p
- hsa-miR-548a-3p
- hsa-miR-548ar-3p
- hsa-miR-548az-3p
- hsa-miR-548e-3p
- hsa-miR-548f-3p
- hsa-miR-548m
- hsa-miR-548v
- hsa-miR-558
- hsa-miR-5582-3p
- hsa-miR-5589-5p
- hsa-miR-590-3p
- hsa-miR-615-3p
- hsa-miR-616-5p
- hsa-miR-6729-5p
- hsa-miR-6736-5p
- hsa-miR-6742-5p
- hsa-miR-6745
- hsa-miR-6756-5p
- hsa-miR-6766-5p
- hsa-miR-6776-5p
- hsa-miR-6838-5p
- hsa-miR-6881-5p
- hsa-miR-7151-3p
- hsa-miR-7153-3p
- hsa-miR-888-3p
- hsa-miR-888-5p
- hsa-miR-92a-2-5p
- hsa-miR-92a-3p
